Horsepox virus: curated Gene Ontology annotations
Source: UniProt-GOA
Evidence codes: ISS sequence or structural similarity

poly(A) RNA polymerase activity (molecular function, GO:1990817)
- OPG063 (Poly(A) polymerase catalytic subunit): enables, ISS
